# type I transforming growth factor beta receptor binding

Organism: Homo sapiens
Source: miEAA, miRPathDB GO Molecular function mature

microRNAs (12):
hsa-let-7f-2-3p, hsa-miR-1185-1-3p, hsa-miR-1185-2-3p, hsa-miR-145-5p, hsa-miR-146a-5p, hsa-miR-15b-5p, hsa-miR-18a-5p, hsa-miR-21-5p, hsa-miR-211-5p, hsa-miR-29b-3p, hsa-miR-33a-3p, hsa-miR-590-5p
